Organism: Sus scrofa
Source: Gene Ontology annotations
Aspect: molecular function
Evidence codes: IBA biological aspect of ancestor; IEA electronic annotation

Genes annotated directly (1):
- UGT1A6 (UDP glucuronosyltransferase 1 family, polypeptide A6): enables, IEA; IBA

Genes annotated directly: enables, IBA (5):
B3GALNT2, B3GNT6, B3GNT7, B3GNT8, B3GNT9

Genes annotated directly: enables, IEA (19):
- A0A286ZRB6
- A0A287A3B9
- A0A287A3T4
- A0A287B562
- A0A5G2QJ39
- A0A8D0NP23
- A0A8D0PRY3
- A0A8W4F6U6
- A0A8W4FI10
- F1RUQ4
- GLT8D1 (glycosyltransferase 8 domain containing 1)
- GLT8D2 (glycosyltransferase 8 domain containing 2)
- I3LTQ3
- LARGE1 (LARGE xylosyl- and glucuronyltransferase 1)
- LARGE2 (LARGE xylosyl- and glucuronyltransferase 2)
- LOC100515394 (UDP-glucuronosyltransferase 2C1)
- LOC100516628 (UDP-glucuronosyltransferase 2B18-like)
- UGT2B31 (UDP-glucuronosyltransferase 2B31)
- UGT8 (UDP glycosyltransferase 8)

Further genes annotated to more specific terms (115):
A0A287AIY2, A0A287BBU6, A0A5G2QHX1, A4GALT, A4GNT, ALG13, ALG5, B3GALNT1, B3GALT1, B3GALT2, B3GALT4, B3GALT6, B3GAT1, B3GAT2, B3GAT3, B3GLCT, B3GNT2, B3GNT3, B3GNT4, B3GNT5, B4GALNT1, B4GALNT2, B4GALNT3, B4GALNT4, B4GALT1,
B4GALT2, B4GALT3, B4GALT5, B4GALT6, B4GALT7, B4GAT1, CHPF, CHPF2, CHSY1, CHSY3, COLGALT1, COLGALT2, CSGALNACT1, CSGALNACT2, EOGT, EPM2A, EXT1, EXT2, EXTL1, EXTL2, EXTL3, GALNT1, GALNT10, GALNT11, GALNT12,
GALNT13, GALNT14, GALNT15, GALNT16, GALNT17, GALNT18, GALNT2, GALNT3, GALNT4, GALNT5, GALNT6, GALNT7, GALNT8, GALNT9, GALNTL6, GCNT1, GCNT3, GCNT4, GCNT7, GGTA1, GXYLT1, GXYLT2, GYG1, GYG2, GYS1,
GYS2, HAS1, HAS2, HAS3, HEXA, I3LC68, LALBA, LFNG, LOC100152566, LOC100517735, LOC110255214, LOC110256581, LOC397380, MFNG, MGAT1, MGAT2, MGAT3, MGAT4A, MGAT4B, MGAT4C, MGAT4D, MGAT5, MGAT5B, OGT, PIGA,
PIGP, PIGQ, POGLUT1, POGLUT2, POGLUT3, POMGNT1, QTGAL, RFNG, RXYLT1, UGCG, UGGT1, UGGT2, XXYLT1, XYLT1, XYLT2

GO term: UDP-glycosyltransferase activity
Catalysis of the transfer of a glycosyl group from a UDP-sugar to a small hydrophobic molecule.
Identifier: GO:0008194
Parent terms: is a glycosyltransferase activity
Child terms with annotated genes: acetylglucosaminyltransferase activity (43); acetylgalactosaminyltransferase activity (32); glucuronosyltransferase activity (29); UDP-galactosyltransferase activity (21); UDP-glucosyltransferase activity (13); UDP-xylosyltransferase activity (9); hyaluronan synthase activity (3)
